PD021737
Homo sapiens, Probes & Drugs

Targets (4):
- ALOX15 (arachidonate 15-lipoxygenase): biochemical pActivity 4.4
- GRM1 (glutamate metabotropic receptor 1): antagonist; biochemical pActivity 5.2
- KDM4E (lysine demethylase 4E): biochemical pActivity 4.55
- MAPT (microtubule associated protein tau): biochemical pActivity 4.4
